ZNF410 (zinc finger protein 410)
Homo sapiens, ChEA3 tissue library, lymphatic

Content: genes co-expressed with the factor in samples of this tissue

Co-expressed genes (300):
SMIM26 TEN1 ATP2C2 PHF24 RP11-195F19.5 CWC15 FAM91A3P MRPL46 PCBP2 ERVK3-1 CBY1 C3orf38 MED8 RP4-777O23.3 GOLGA8M NDUFV2 TANGO6 ZMYND10 PARG RP11-434D12.1 C14orf93 RP11-27I1.4 RP11-343C2.9 SRA1 ARMH4
KIZ RP11-15H20.8 OVCA2 LA16C-306E5.2 GRAMD2B DCP1A RPL23AP53 RP11-453E17.3 BMS1P7 BEND3P1 WDR24 MDP1 ATG101 CH17-478G19.2 RP11-77K12.5 ANO5 BRD3OS CH17-270A2.2 SERGEF BMS1P4 RNASE11 GPN1 MIPEPP3 GS1-259H13.13 SYNJ2BP-COX16
RP11-111F5.5 SUGT1P1 ULK4P2 NOL12 GHRL TSSK1B MRPS31P4 MRPL35P3 SMURF2P1 ENPP7P1 PFN1P4 RP3-465N24.5 H2BC1 TRPC5OS TRGV1 TSTD3P CDIPTOSP ALG1L2 HSFY2 RPL23AP1 AC005779.2 RP11-402G3.3 RP11-402G3.5 SUV39H1 CXorf51B
WASHC2EP PAIP2 CTD-2313N18.7 PPP1R2B CST13P RP5-937E21.8 VPS11 OBI1 RNY4P13 PFN1P8 ANKRD18CP CTD-2547E10.6 SMIM2 STRIP1 RP11-505K9.4 TUBA3C RP11-407P15.1 ESRRAP2 SCAMP1 PGBD4P3 PDZK1P1 CCDC179 APIP CATSPERZ RP11-303G3.6
AC130709.1 BBOF1 RP11-756A22.7 RP11-690I21.3 RP1-172N19.1 DEFB109D PPP1R2 RP1-37E16.12 KIAA1614 BAHD1 CFAP99 RP3-511B24.5 ZBTB45P1 CSPG4P11 NBPF5P C16orf82 CD99P1 RP11-382B18.5 CASP8AP2 BMS1P2 RP11-128B16.5 RP11-885B4.2 DEFB109B CTB-161M19.2 OS9
TUBA3E AC009120.3 HCG22 GS1-124K5.8 PFN1P3 RP11-123K3.4 BMS1P3 XX-FW81066F1.2 MYL6B E2F4 ADAM7 SUGT1 RP11-206L10.8 RP1-302G2.5 PPP1R2P1 RP4-614O4.11 WASHC2FP ULK4P3 AC068279.3 RP11-23J9.7 MRPL36 NUPR2 TDH PRIM2 RP3-461F17.3
ANKRD20A5P FAM238A TRIM26BP RP11-73B2.6 GS1-600G8.4 RP11-141C7.2 ALX3 TPTE RP11-343C2.7 GPR79P RP11-392E22.5 RP11-84A14.6 FIGNL2 ZNF550 AC007875.2 PIK3R6 KCTD11 AC092835.2 ST3GAL1P1 ZNF518A HMGB3P20 RP11-23J9.6 CSPG4P5 AC004381.8 CTD-2666L21.1
RFX4 TZMP1 HCG27 RP13-33H18.1 RP11-697N18.3 TMEM258 FAM236A RPS21P4 RP11-262H14.11 GCSHP3 CAPN3 PARGP1 PLA2G15 CYP4A26P NKAPP1 CCDC180 ZNF512 PDXDC2P MISFA AC010547.9 CACNB2 RP11-574E24.3 AC093642.5 CADM3 GLUD1P2
RP11-458D21.5 CCDC196 THTPA NEURL4 CHTOP RP11-795F19.5 CCDC150P1 NR2E3 AC096579.13 CALCB RP11-192I24.1 POLR1H RP4-533D7.3 OR7E47P RP11-475I24.9 RP11-369J21.13 ABHD16A ZNF337 RP11-322N21.2 RP11-894J14.5 RP11-104G3.2 TRGV2 GNRHR AC016582.2 AP002884.2
AF011889.5 FADD CEP164P1 EXO5 GFOD3P VMA12 STPG4 YPEL4 NBDY TUBA1B RP11-249L12.1 UBE2Q2P1 CSPG4P10 LINC00674 AAMDC XXBAC-BPG32J3.20 TAS2R1 NDUFV2P1 KCNJ13 RP11-295P9.13 RP11-69A21.2 AP005242.1 C6orf47 EIF4ENIF1 RP11-508N22.9
CSNK1G1 AC213203.1 ANOS2P AC007228.8 POLR1HASP PGAM2 ATE1OSP RP11-763B22.3 BEND3P3 SPDYE18 CTD-2116N17.1 RP1-283E3.4 IFT70B AL450992.6 PSPC1P1 LRRC7 POLDIP2 RP11-6B6.3 RP11-346J10.2 INHCAP CBR3 GALNT11 RP11-1223D19.1 RP11-686G8.1 WEE2
ADAM6 NBPF1 OR5BK1P FAM161B RP11-307F22.2 MRPS31P5 SRP54-AS1 HSPA14 LRRC77P TTC36 HSPA12A CHMP4A RBBP4P2 SNUPN RP11-50E11.2 SHQ1 ERICH6 GRIP2 AC010980.2 TMEM191A EMG1 RP11-55J15.2 L3MBTL2 PTCHD3P1 GAPDHS
